negative regulation of interleukin-16 production (GO:0032699)
Mus musculus, miEAA, GO Annotations mature

microRNAs (1):
- mmu-miR-125a-5p
